Organism: Homo sapiens
Source: MSigDB 2026.2.Hs, GO biological process

Members (568):
KMO ADH1C SLC25A17 CYP26A1 OSBPL9 AVPR1A FADS3 OGT ACADVL ADH1B MFSD2A PLA2G2F XBP1 SLC27A2 PLA2G15 BPGM LTC4S ARNT ACAT2 ACACB BAAT APOC1 MIR185 PDPR PRKACA
NME1 FADS6 CYP4V2 NAXD CPT2 ENSG00000293349 HACD4 MIR210 PKM ADH1A CYP1A2 ABHD2 PPARG EDN1 ABCD1 MSMO1 MIR96 PLIN5 PSEN1 SLC27A4 CYP1B1 FOXK1 AKR1C1 CYP2A6 PDHX
ECHS1 ASAH1 ACSBG1 ECHDC2 CYP2W1 HADHB CYP26B1 IGF1 ACAD11 ADH5 MLXIPL PRXL2C ALOX12B ANGPTL3 ALOX5 CBR1 PANK4 MIR30C1 ABCD3 ABHD1 CROT UGT1A10 ACSM5 ACOT4 NAMPT
PGK2 OLAH LDHC GSTA1 ENO1 LPIN1 CYP2U1 ACSM2B PDK3 NR1D1 UGT2A1 SLC27A6 HSD3B7 DECR2 NCOR1 TPI1 SRC KAT2B PRKAG2 ALDOC STING1 ABHD10 POR SLC5A6 MTOR
SLC6A8 PTGR2 ACSL6 AOAH MTLN ACSL5 PLA2G4D AKR1A1 CYP4B1 PGAM2 ACAA2 MTHFD1L OSBPL3 FASN IRS1 CPT1B HSD17B4 MIF LDHAL6A FGF19 BCO2 IL1B MRS2 GPIHBP1 ACOT2
UGT1A7 ADTRP ECHDC3 PDK4 CYP4Z1 MIR342 LPL CYP2C18 HAO2 PDP1 AVP APOA5 HTD2 PKLR CES1 CYP3A7 MID1IP1 DLD CYP39A1 THEM4 KIF12 SIRT2 NUDT12 SLC16A1 CYP4F8
SLC4A4 CAV1 MIR132 HSD17B12 AKR1B1 ABCD4 GSTM1 ADPGK CYP2C19 PARP16 TECR ALOX15B ETFA HAO1 SHMT2 UGT2A3 OSBPL6 RBP1 ETFDH CYP3A4 UGT1A9 CES2 CYP4F11 FADS2B LIPC
LIPT2 GSTP1 DAGLA PNLIPRP2 C1QTNF9B UGT1A4 ACACA STAR FAAH2 ADIPOR2 GSTM4 HK3 MIR766 CYP7B1 ACSL1 ELOVL7 AGXT NUPR1 NMRK2 AKT2 LDHAL6B SLC25A16 CD36 ARL2 ACOT9
PTGIS PANK2 MCAT DCXR SCD SIRT4 ECHDC1 LIAS PARP10 CYP8B1 LDHB ANGPTL4 HKDC1 AKR1C3 P2RX7 CYP27A1 INSR ACOT6 GGT1 PLA2G1B PHYH ME3 ACSS1 CYP1A1 PARP9
HSD17B8 ALDH8A1 CBR4 ELOVL3 GCKR ACOX1 PIBF1 PDHA2 BDH2 FABP5 C1QTNF9 PCCA ACOT7 CYP26C1 CYP2S1 D2HGDH JMJD8 MTHFS APOC2 ACOT11 NR1H3 APOA4 LDHA DGAT2 SULT2A1
CEACAM1 PLA2G4C NR1H2 CYP4A22 TIGAR PRKAG1 MGLL SLC27A5 VNN1 APPL2 ALDH1A3 CYP4F12 FBP1 PNPLA8 PPARGC1A ACSF3 PPP2CA CYP4A11 SLC22A13 NUDT19 LEP LONP2 PEX13 ASAH2 ALDH1A1
PCCB AOX1 ELOVL6 UBR4 PTGDS SCP2 FGFR4 PEX2 NDUFAB1 GPI GCK PER2 MIR204 ALDOB HOGA1 LPIN2 ACOT1 SLC16A3 AWAT1 AMACR CYP2F1 FA2H ACOT12 MLST8 HACD1
CYP46A1 NAAA ACBD7 CRAT ACAA1 GSTM2 PDHB PECR DEGS1 PNLIPRP3 HACD2 CYP27C1 PFKFB1 HK1 IFNG VDAC1 SRR PRKAG3 ACSM1 ACSM4 UGT1A1 PPARD ACOX3 PTGES3 DHRS3
CYP2B6 DBI CYP7A1 MCEE INS GRHPR SOX9 TRIM63 CPT1A ERLIN2 ACADM HACD3 NNMT PCK2 ACAT1 BRCA1 ACSM2A ADH7 CYP4F2 ACADL MTHFD2 CYP2J2 HADH AGXT2 AUH
MIR548P APP MGAT4A PTGR1 SLC45A3 ELOVL4 CYP2A13 CYP2D7 ADIPOQ ALKBH7 ACSL4 ECI2 CYP2D6 SORD ENO2 PRKAA1 UCHL1 ABHD6 GPX4 DECR1 FABP3 AKR1C2 PFKP ACAD10 PFKFB3
SLC2A6 FAAH PNLIPRP1 PNPLA3 ACOX2 LDHD BTD PFKL PTGS2 ENO3 ECH1 NPC1 PLAA VNN2 FOXK2 ABHD3 ACSS2 ELOVL2 PRMT3 LPGAT1 ACADS CPT1C HK2 HPGD MIR182
PFKFB2 EDN2 ALOX15 EIF6 AASDH SIGMAR1 OXSM PGD GIP FADS1 CYP2C8 PDK2 ABCB11 BCKDK SGPL1 ACSM6 MIR33A CYP4F3 SCD5 HSD17B10 XYLB ZBTB20 HPGDS TNFRSF1A PGAM4
ECI1 SCPEP1 PTGR3 PFKM FADS2 EPHX1 GBA2 PLA2G3 ADH6 PDHA1 NR5A2 CYP3A5 ACOT8 PLA2G4B PTGES NR1H4 TMEM135 MLYCD MGST3 KLHL25 TECRL PROX1 ACADSB TYSND1 AKT1
HACL2 ACLY UGT1A8 CRYL1 SDS NMRK1 PTGES2 GAPDHS OSBPL7 FABP2 AIG1 GLYAT ALOX12 RDH10 PFKFB4 MECR GHSR GCDH SIRT6 ELOVL5 AKR1D1 ACSL3 PPARA PRXL2B PGAM1
ETFB ACAD9 UGT1A3 DLAT ACBD4 GIT1 SLC5A8 OSBP TWIST1 PLA2G10 COP1 ACSBG2 ENO4 ALDOA PGM1 PTGS1 IRS2 LIPG CD74 DCAF5 FLCN ABCD2 AKR1C8 ZBTB7A STARD4
ELOVL1 EP300 LPIN3 OSBPL1A CYGB PGK1 CBFA2T3 APOC3 SLC27A1 WDTC1 AASDHPPT ADH4 SLC27A3 DAGLB ACOXL CTHRC1 AKR1C4 ALDH1A2 GAMT MCCC1 ACMSD PARK7 CYP2C9 PRKAA2 OSBPL2
PDK1 SLC25A51 CYP2A7 GATM SLC25A42 EHHADH HLCS GAPDH ACSM3 RPTOR PNLIP ETFBKMT GPX1 ADIPOR1 UCP2 PEDS1 ASPA GGT5 PM20D1 ERLIN1 IVD CYP2E1 ACSF2 HACL1 FAH
UGT1A6 SIRT1 CD38 HYI TBXAS1 UGT2A2 ACTN3 HIF1A ABHD12 DHRS9 GDF15 TPK1 ACBD5 PLA2G4A HADHA TRIB3 HDAC4 ALOXE3

Gene set: GOBP_MONOCARBOXYLIC_ACID_METABOLIC_PROCESS
monocarboxylic acid metabolic process
Exact source: GO:0032787
